Organism: Homo sapiens
Source: Harmonizome dataset GeneRIF Biological Term Annotations
Set type: biological term
Association: gene-biological term associations from literature-supported statements describing functions of genes
Measurement: association by literature curation

Genes (8):
GTF2H2, HTR4, HTR7, MAPK1, MAPK3, MIR27A, OCLN, WDR77

Gene set: p44
